familial isolated arrhythmogenic ventricular dysplasia, biventricular form
Homo sapiens, GenCC gene-disease validity submissions

Identifier: MONDO:0017402

Genes (11):
- CTNNA3 (catenin alpha 3): supportive (autosomal dominant, Orphanet) PMID:23136403
- DSC2 (desmocollin 2): supportive (autosomal dominant, Orphanet) PMID:20301310
- DSG2 (desmoglein 2): supportive (autosomal dominant, Orphanet) PMID:20301310
- DSP (desmoplakin): supportive (autosomal dominant, Orphanet) PMID:20301310
- JUP (junction plakoglobin): supportive (autosomal dominant, Orphanet) PMID:20301310
- LDB3 (LIM domain binding 3): supportive (autosomal dominant, Orphanet) PMID:25041374
- LMNA (lamin A/C): supportive (autosomal dominant, Orphanet) PMID:22199124 PMID:23736219
- PKP2 (plakophilin 2): supportive (autosomal dominant, Orphanet) PMID:20301310
- TGFB3 (transforming growth factor beta 3): supportive (autosomal dominant, Orphanet) PMID:20301310
- TMEM43 (transmembrane protein 43): supportive (autosomal dominant, Orphanet) PMID:20301310
- TTN (titin): supportive (autosomal dominant, Orphanet) PMID:21810661
